Regulator: mmu-miR-124-5p
Species: Mus musculus
Database: RegNetwork

Targets (15):
Celf1, Foxg1, Hnrnpab, Hnrnpf, Hnrnph2, Kdm3b, Mgat4a, Pam, Pank1, Pkn2, Ppargc1a, Prkag2, Snx2, Strbp, Usp11
